Relations of Homo sapiens ITFG2 in curated interaction databases, through Pathway Commons

ITFG2 interacts with ADAM19 (BioGRID) [PMID 33961781]; BMT2 (IntAct/BioGRID) [PMID 28514442, 33961781]; BTN2A1 (IntAct/BioGRID) [PMID 26186194, 28514442, 33961781]; C1QTNF2 (IntAct/BioGRID) [PMID 26186194, 28514442, 33961781]; CARHSP1 (BioGRID) [PMID 33961781]; DEPDC5 (IntAct/BioGRID) [PMID 28199306, 28514442, 33961781]; F8A1 (BioGRID) [PMID 33961781]; F8A2 (BioGRID) [PMID 33961781]; F8A3 (BioGRID) [PMID 33961781]; HSPB9 (IntAct/BioGRID) [PMID 26186194, 28514442, 33961781]; INPP5A (IntAct/BioGRID) [PMID 26186194, 28514442, 33961781]; KICS2 (IntAct/BioGRID) [PMID 28199306, 28514442, 33961781]; KPTN (IntAct/BioGRID) [PMID 17353931, 26186194, 28199306, 28514442, 33961781]; LAMP1 (BioGRID) [PMID 28199306]; NPRL2 (BioGRID) [PMID 28199306, 33961781]; NPRL3 (BioGRID) [PMID 33961781]; OTUD3 (BioGRID) [PMID 33961781]; PROSER2 (IntAct/BioGRID) [PMID 28514442, 33961781]; RAP2A (BioGRID) [PMID 33961781]; SH3PXD2B (IntAct/BioGRID) [PMID 28514442, 33961781]; SNX24 (BioGRID) [PMID 26186194]; SZT2 (IntAct/BioGRID) [PMID 28199306, 28514442, 33961781]; TNK2 (IntAct/HPRD) [PMID 16169070]; TRIM25 (BioGRID) [PMID 29117863]; VWCE (IntAct/BioGRID) [PMID 28514442, 33961781].
ITFG2 interacts with WDR24 (BioGRID) [PMID 28199306]; WDR59 (BioGRID) [PMID 28199306].
ITFG2 is in a complex with KICS2 (IntAct/CORUM) [PMID 14681455, 28199306]; KPTN (IntAct/CORUM) [PMID 14681455, 28199306]; SZT2 (IntAct/CORUM) [PMID 14681455, 28199306].